# rco-miR156g

Organism: Mus musculus
Source: DIANA-TarBase v9

Targets supported by HITS-CLIP (11):
H1f2, Ube2k, Spred1, Pgap1, Tmem64, Arf1, Ap3d1, Ap5m1, Zbtb18, Crk, Mdh1
